Structure: V5L
Species: Caenorhabditis elegans
Database: WormBase anatomy annotations
Description: Seam hypodermal cell, postembryonic blast cell
Identifier: WBbt:0004890
Parent terms: is a seam cell; is a V cell

Genes expressed here (23):
- kcnl-2 (Calmodulin-binding domain-containing protein): WBPaper00044193
- egl-18 (Putative transcription factor egl-18): WBPaper00042342
- peb-1 (FLYWCH-type zinc finger-containing protein peb-1): WBPaper00024643
- mab-5 (Homeobox protein mab-5): uncertain, WBPaper00001639
- cki-1 (Cyclin-dependent kinase inhibitor 1): WBPaper00003201
- ceh-16 (Homeobox protein engrailed-like ceh-16): WBPaper00024903
- sox-2 (HMG box domain-containing protein;Transcription factor sox-2): WBPaper00047042
- dpy-19 (C-mannosyltransferase dpy-19): WBPaper00004437
- scc-1 (Sister chromatid cohesion protein 1): WBPaper00005937
- daf-3 (Smad protein daf-3): WBPaper00002915
- nhr-25 (Nuclear hormone receptor family member nhr-25): WBPaper00004124
- plx-1 (Sema domain-containing protein): WBPaper00005257
- ztf-6 (Zinc finger protein ztf-6): WBPaper00053268
- lin-14 (Protein lin-14): WBPaper00001137; WBPaper00001468
- cye-1 (G1/S-specific cyclin-E): WBPaper00005708
- pry-1 (Axin-like protein pry-1): WBPaper00005278
- cdh-3 (Cadherin-3): WBPaper00002636
- hbl-1 (C2H2-type domain-containing protein;Hunchback-like protein): WBPaper00003392
- nhr-168 (Nuclear Hormone Receptor family): WBPaper00005281
- rnt-1 (Runt-related transcription factor rnt-1): WBPaper00026868
- cam-1 (Tyrosine-protein kinase receptor cam-1): WBPaper00003653
- cnx-1 (Calnexin): WBPaper00056441
- ceh-20 (Homeobox protein ceh-20): WBPaper00025016
